Organism: Homo sapiens
Source: Alliance of Genome Resources disease annotations
Evidence codes: IAGP association of genotype and phenotype; IEA electronic annotation

Associated genes (14):
- DUSP10 (dual specificity phosphatase 10): implicated via orthology, IEA based on puc (Dme)
- HIVEP2 (HIVEP zinc finger 2): implicated via orthology, IEA based on shn (Dme)
- HIVEP1 (HIVEP zinc finger 1): implicated via orthology, IEA based on shn (Dme)
- BMP4 (bone morphogenetic protein 4): implicated via orthology, IEA based on dpp (Dme)
- BMP2 (bone morphogenetic protein 2): implicated via orthology, IEA based on dpp (Dme)
- HIVEP3 (HIVEP zinc finger 3): implicated via orthology, IEA based on shn (Dme)
- SMAD1 (SMAD family member 1): implicated via orthology, IEA based on Mad (Dme)
- SMAD5 (SMAD family member 5): implicated via orthology, IEA based on Mad (Dme)
- SMAD4 (SMAD family member 4): implicated, IAGP PMID:9582123; IAGP PMID:11583957; IAGP PMID:21465659; 1 more | implicated via orthology, IEA based on Med (Dme), Smad4 (Mmu)
- ACVR2A (activin A receptor type 2A): implicated via orthology, IEA based on put (Dme)
- SMAD9 (SMAD family member 9): implicated via orthology, IEA based on Mad (Dme)
- BMPR1B (bone morphogenetic protein receptor type 1B): implicated via orthology, IEA based on tkv (Dme)
- ACVR2B (activin A receptor type 2B): implicated via orthology, IEA based on put (Dme)
- BMPR1A (bone morphogenetic protein receptor type 1A): implicated, IAGP PMID:11536076; IAGP | implicated via orthology, IEA based on Bmpr1a (Mmu), tkv (Dme)

Disease: juvenile polyposis syndrome
A gastrointestinal system disease that is characterized by predisposition to hamartomatous benign polyps in the gastrointestinal tract, specifically in the stomach, small intestine, colon, and rectum.
Identifier: DOID:0050787
Synonyms: BMPR1A-related juvenile polyposis; familial polyposis of entire gastrointestinal tract; GENERALIZED JUVENILE POLYPOSIS/JUVENILE POLYPOSIS COLI; JIP; JPS; juvenile intestinal polyposis
Parent terms: is a autosomal dominant disease; is a Cronkhite-Canada syndrome; is a Hereditary Neoplastic Syndromes
Child terms with annotated genes: juvenile polyposis-hereditary hemorrhagic telangiectasia syndrome (1)
